hemostasis
Homo sapiens, Gene Ontology annotations

The stopping of bleeding (loss of body fluid) or the arrest of the circulation to an organ or part.

Identifier: GO:0007599
Parent terms: is a regulation of body fluid levels
Child terms with annotated genes: blood coagulation (147)
Aspect: biological process
Evidence codes: IMP mutant phenotype; NAS non-traceable author statement; TAS traceable author statement

Genes annotated directly (7):
- AVPR2 (arginine vasopressin receptor 2): involved in, TAS PMID:10880054
- FLI1 (Fli-1 proto-oncogene, ETS transcription factor): involved in, TAS PMID:10891501
- GPI (glucose-6-phosphate isomerase): involved in, TAS PMID:7435496
- HPS4 (HPS4 biogenesis of lysosomal organelles complex 3 subunit 2): involved in, TAS PMID:11836498
- NFE2 (nuclear factor, erythroid 2): involved in, TAS PMID:7774011
- P2RY12 (purinergic receptor P2Y12): involved in, NAS PMID:11196645
- VWF (von Willebrand factor): involved in, IMP PMID:10887119

Further genes annotated to more specific terms (145):
- ADAMTS13 (ADAM metallopeptidase with thrombospondin type 1 motif 13)
- DGKG (diacylglycerol kinase gamma)
- CSRP1 (cysteine and glycine rich protein 1)
- VAV2 (vav guanine nucleotide exchange factor 2)
- PLCG2 (phospholipase C gamma 2)
- ITPR3 (inositol 1,4,5-trisphosphate receptor type 3)
- F5 (coagulation factor V)
- ANGPTL2 (angiopoietin like 2)
- CTSG (cathepsin G)
- SCUBE1 (signal peptide, CUB domain and EGF like domain containing 1)
- GATA1 (GATA binding protein 1)
- GP9 (glycoprotein IX platelet)
- PIK3CA (phosphatidylinositol-4,5-bisphosphate 3-kinase catalytic subunit alpha)
- ANO6 (anoctamin 6)
- SERPIND1 (serpin family D member 1)
- CYP4F11 (cytochrome P450 family 4 subfamily F member 11)
- ACTB (actin beta)
- PF4 (platelet factor 4)
- IL6 (interleukin 6)
- THBS1 (thrombospondin 1)
- DGKD (diacylglycerol kinase delta)
- PPIA (peptidylprolyl isomerase A)
- PDPN (podoplanin)
- F13A1 (coagulation factor XIII A chain)
- STXBP3 (syntaxin binding protein 3)
- BLOC1S4 (biogenesis of lysosomal organelles complex 1 subunit 4)
- ADRA2A (adrenoceptor alpha 2A)
- GNAQ (G protein subunit alpha q)
- F8 (coagulation factor VIII)
- ANGPTL7 (angiopoietin like 7)
- METAP1 (methionyl aminopeptidase 1)
- MYL9 (myosin light chain 9)
- WAS (WASP actin nucleation promoting factor)
- ITGA2 (integrin subunit alpha 2)
- VAV1 (vav guanine nucleotide exchange factor 1)
- SERPINA10 (serpin family A member 10)
- COL3A1 (collagen type III alpha 1 chain)
- GP5 (glycoprotein V platelet)
- STXBP1 (syntaxin binding protein 1)
- ANGPTL6 (angiopoietin like 6)
- PLEK (pleckstrin)
- ANGPTL4 (angiopoietin like 4)
- SYK (spleen associated tyrosine kinase)
- PIK3CG (phosphatidylinositol-4,5-bisphosphate 3-kinase catalytic subunit gamma)
- DGKA (diacylglycerol kinase alpha)
- MMRN1 (multimerin 1)
- F13B (coagulation factor XIII B chain)
- HBB (hemoglobin subunit beta)
- ANGPT2 (angiopoietin 2)
- PEAR1 (platelet endothelial aggregation receptor 1)
- MYL12A (myosin light chain 12A)
- PAFAH2 (platelet activating factor acetylhydrolase 2)
- GP6 (glycoprotein VI platelet)
- ENTPD1 (ectonucleoside triphosphate diphosphohydrolase 1)
- RAP2B (RAP2B, member of RAS oncogene family)
- DGKQ (diacylglycerol kinase theta)
- F12 (coagulation factor XII)
- P2RY1 (purinergic receptor P2Y1)
- C4BPB (complement component 4 binding protein beta)
- TUBB1 (tubulin beta 1 class VI)
- PLSCR1 (phospholipid scramblase 1)
- ANGPTL1 (angiopoietin like 1)
- GP1BB (glycoprotein Ib platelet subunit beta)
- DGKH (diacylglycerol kinase eta)
- ADRA2C (adrenoceptor alpha 2C)
- F2RL1 (F2R like trypsin receptor 1)
- DGKE (diacylglycerol kinase epsilon)
- MPIG6B (megakaryocyte and platelet inhibitory receptor G6b)
- APOH (apolipoprotein H)
- LCK (LCK proto-oncogene, Src family tyrosine kinase)
- DGKB (diacylglycerol kinase beta)
- ITGB3 (integrin subunit beta 3)
- GGCX (gamma-glutamyl carboxylase)
- TFPI (tissue factor pathway inhibitor)
- KLKB1 (kallikrein B1)
- SAA1 (serum amyloid A1)
- TLN1 (talin 1)
- CD40 (CD40 molecule)
- SMPD1 (sphingomyelin phosphodiesterase 1)
- F9 (coagulation factor IX)
- AXL (AXL receptor tyrosine kinase)
- F2R (coagulation factor II thrombin receptor)
- AK3 (adenylate kinase 3)
- F2RL2 (coagulation factor II thrombin receptor like 2)
- BLOC1S3 (biogenesis of lysosomal organelles complex 1 subunit 3)
- FGL1 (fibrinogen like 1)
- HGFAC (HGF activator)
- PLG (plasminogen)
- CD59 (CD59 molecule (CD59 blood group))
- FERMT3 (FERM domain containing kindlin 3)
- FGA (fibrinogen alpha chain)
- HSPB1 (heat shock protein family B (small) member 1)
- RASA3 (RAS p21 protein activator 3)
- MAPK14 (mitogen-activated protein kinase 14)
- VKORC1 (vitamin K epoxide reductase complex subunit 1)
- CD9 (CD9 molecule)
- ANGPT4 (angiopoietin 4)
- F2 (coagulation factor II, thrombin)
- SLC6A4 (solute carrier family 6 member 4)
- CYP4F2 (cytochrome P450 family 4 subfamily F member 2)
- PDGFRA (platelet derived growth factor receptor alpha)
- SRC (SRC proto-oncogene, non-receptor tyrosine kinase)
- FGB (fibrinogen beta chain)
- F11 (coagulation factor XI)
- PLAUR (plasminogen activator, urokinase receptor)
- CLIC1 (CLIC family member 1)
- PROZ (protein Z, vitamin K dependent plasma glycoprotein)
- ADORA2A (adenosine A2a receptor)
- ACTG1 (actin gamma 1)
- PABPC4 (poly(A) binding protein cytoplasmic 4)
- DGKZ (diacylglycerol kinase zeta)
- F2RL3 (F2R like thrombin or trypsin receptor 3)
- HRG (histidine rich glycoprotein)
- HNF4A (hepatocyte nuclear factor 4 alpha)
- FBLN1 (fibulin 1)
- SERPINC1 (serpin family C member 1)
- FN1 (fibronectin 1)
- F7 (coagulation factor VII)
- ILK (integrin linked kinase)
- GNAS (GNAS complex locus)
- PROC (protein C, inactivator of coagulation factors Va and VIIIa)
- ANGPT1 (angiopoietin 1)
- CD36 (CD36 molecule (CD36 blood group))
- CD40LG (CD40 ligand)
- PLAT (plasminogen activator, tissue type)
- ITPK1 (inositol-tetrakisphosphate 1-kinase)
- DGKI (diacylglycerol kinase iota)
- F3 (coagulation factor III, tissue factor)
- FLNA (filamin A)
- JMJD1C (jumonji domain containing 1C)
- PIK3CB (phosphatidylinositol-4,5-bisphosphate 3-kinase catalytic subunit beta)
- F10 (coagulation factor X)
- ADRA2B (adrenoceptor alpha 2B)
- VAV3 (vav guanine nucleotide exchange factor 3)
- PROS1 (protein S)
- GP1BA (glycoprotein Ib platelet subunit alpha)
- DGKK (diacylglycerol kinase kappa)
- THBD (thrombomodulin)
- UBASH3B (ubiquitin associated and SH3 domain containing B)
- VCL (vinculin)
- FGG (fibrinogen gamma chain)
- TREML1 (triggering receptor expressed on myeloid cells like 1)
- TYRO3 (TYRO3 protein tyrosine kinase)
- GNA12 (G protein subunit alpha 12)
- FIBP (FGF1 intracellular binding protein)
